microRNA set: CCDC124
Species: Homo sapiens
Database: miEAA, miRTarBase mature

microRNAs (2):
hsa-miR-1-3p hsa-miR-125b-5p
